Organism: Bos taurus
Source: Gene Ontology annotations
Aspect: cellular component
Evidence codes: IBA biological aspect of ancestor; IEA electronic annotation; ISS sequence or structural similarity

Genes annotated directly (5):
- LRRC8B (leucine rich repeat containing 8 VRAC subunit B): part of, IBA
- KCNJ13: part of, IEA
- LRRC8C (leucine rich repeat containing 8 VRAC subunit C): part of, ISS; IBA; IEA
- KCNQ1: part of, IEA
- LRRC8E (leucine rich repeat containing 8 VRAC subunit E): part of, IBA

Further genes annotated to more specific terms (228):
A0A3Q1LZR6, A0A3Q1M7G3, A0AAA9S5Y6, A0ABI0NZB8, ABCB8, ABCC8, ABHD6, AKAP6, AKAP9, ATP5F1A, ATP5F1B, ATP5F1C, ATP5F1D, ATP5F1E, ATP5MC1, ATP5MC2, ATP5MC3, ATP5ME, ATP5MF, ATP5MG, ATP5MJ, ATP5MK, ATP5PB, ATP5PD, ATP5PF,
ATP5PO, ATP6, ATP8, CACHD1, CACNA1A, CACNA1B, CACNA1C, CACNA1D, CACNA1E, CACNA1F, CACNA1G, CACNA1I, CACNA1S, CACNA2D1, CACNA2D3, CACNB1, CACNB2, CACNB3, CACNB4, CACNG1, CACNG2, CACNG3, CACNG4, CACNG5, CACNG6,
CACNG7, CACNG8, CALM2, CATSPER1, CATSPER2, CATSPER3, CATSPER4, CATSPERB, CATSPERD, CATSPERE, CATSPERG, CATSPERH, CATSPERZ, CCDC51, CFTR, CHRNA1, CHRNA2, CHRNA3, CHRNA4, CHRNA5, CHRNA6, CHRNA7, CHRNA9, CHRNB1, CHRNB2,
CHRNB3, CHRNB4, CHRND, CHRNE, CHRNG, CLCN7, CNGA1, CNGA2, CNGA3, CNGA4, CNGB1, CNGB3, CNTNAP2, CPT1C, DLG4, DPP10, DPP6, EFCAB9, EPS8, FKBP1A, FKBP1B, GABRA4, GLRA1, GLRA3, GLRB,
GRIA1, GRIA2, GRIA3, GRID2, GRIK4, GRIK5, GRIN1, GRIN2A, GRIN2B, GRIN2C, GRIN2D, GRIN3B, HCN1, HCN2, HCN3, HCN4, HSPA2, HTR3A, HTR3B, KCNA1, KCNA10, KCNA2, KCNA3, KCNA4, KCNA5,
KCNA6, KCNA7, KCNAB1, KCNAB2, KCNB1, KCNB2, KCNC1, KCNC2, KCNC3, KCNC4, KCND1, KCND2, KCND3, KCNF1, KCNG1, KCNG2, KCNG3, KCNG4, KCNH1, KCNH2, KCNH5, KCNIP3, KCNIP4, KCNJ2, KCNJ3,
KCNJ5, KCNJ9, KCNK1, KCNK4, KCNMA1, KCNMB1, KCNMB2, KCNMB4, KCNQ2, KCNQ3, KCNQ4, KCNQ5, KCNS1, KCNS2, KCNS3, KCNV1, KCNV2, LOC101906916, LOC132343201, LOC132345003, LOC132345191, LOC788745, LRRC26, LRRC38, LRRC55,
MCU, MCUB, MICU1, MICU3, NALCN, NALF1, NRN1, OLFM3, PKD1, PKD2, PKD2L1, RYR1, RYR2, SACM1L, SCN10A, SCN11A, SCN1A, SCN1B, SCN2A, SCN2B, SCN3B, SCN4A, SCN4B, SCN5A, SCN7A,
SCN8A, SCN9A, SCNN1A, SCNN1B, SCNN1G, SHISA6, SHISA8, SHISA9, SMDT1, STAC3, STX1A, TRPC1, TRPC2, TRPC3, TRPC4, TRPC5, TRPC6, TRPC7, TRPM4, TRPV5, TRPV6, TTYH1, TTYH2, TTYH3, UNC80,
VAMP2, VWC2, VWC2L

GO term: monoatomic ion channel complex
A protein complex that spans a membrane and forms a water-filled channel across the phospholipid bilayer allowing selective monoatomic ion transport down its electrochemical gradient.
Identifier: GO:0034702
Parent terms: is a transmembrane transporter complex
Child terms with annotated genes: acetylcholine-gated channel complex (15); ionotropic glutamate receptor complex (29); cation channel complex (180); chloride channel complex (9)
